# NONMMUG008476

Organism: Mus musculus
Source: miEAA, NPInter precursor

microRNAs (5):
mmu-mir-152, mmu-mir-214, mmu-mir-494, mmu-mir-148b, mmu-mir-148a
